Organism: Homo sapiens
Source: ChEA3 tissue library, lymphatic
Content: genes co-expressed with the factor in samples of this tissue

Co-expressed genes (300):
UBALD1, ASPHD1, TGFBR3L, PRKACA, ZNF787, CPTP, SHROOM1, SLC67A1-AS, FAM20C, ANGPTL4, SLC17A9, NAGS, MRPL41, CHCHD10, SDS, RP5-966M1.6, GCKR, ENDOG, RIDA, MROH6, MCRIP2, FAM174C, SLC12A7, CEBPB, FNDC4,
ECI1, MUC13, C8orf82, KNDC1, SLC33A2, PIGQ, SLC27A4, NRBP2, MST1L, ABCC6P1, OR10J6P, FA2H, APOC2, SALL1, ASL, C1QTNF12, MST1, UCN, DECR2, CHRD, DACT2, HGH1, GRB14, MTG2, SDCBP2,
TPRN, ITIH4, GREM2, TMEM198, SDSL, SLC13A5, CAMSAP3, CTH, DEFB1, PCK1, GHRHR, CTB-96E2.2, PAEP, GRAMD4, POR, AC007325.2, SERINC2, FBXL6, IDUA, NECAB3, DNER, GOLT1A, ANTKMT, GLI4, NOL3,
GPT, SCAMP4, RHOD, ASPSCR1, REEP6, QTRT1, FAM167B, INHA, VAX2, ACNATP, ABCC6, ZNF768, TRMT112P4, CCDC9B, SLC16A14, PRKCSH, GPT2, RP11-400G3.5, ASPG, RAB5IF, HGD, LRRC73, RFNG, ATOH7, CDC42EP1,
IER5L, CDA, APOC1, DUS1L, DUSP23, MMP15, GS1-21A4.2, KRT7, CYP2C18, AGT, MSRB1, ABHD8, TRAP1, PLIN5, GOT1, NGEF, FAM50A, ACY1, ZFTRAF1, FBXL21P, AVPI1, ADSS1, ZNF512B, CALML6, TESC,
LYPD1, ANKRD24, SEZ6L2, ECHDC2, DOK4, ZNF598, DRD4, HAL, ATP5F1D, ASS1, FN3K, WDR13, PRR22, APOE, RTL8C, COMTD1, RP11-248B24.5, TMEM151A, NR2F6, CDC34, CDIPT, PRODH, RNF208, DGCR6, ABHD12,
LBP, ABCC2, PIERCE1, TLE6, HSF4, PPARGC1A, CLUH, MAP2K2, ARSL, CAMK2N2, MYPOP, TMEM161A, HPN, ERICH5, APCS, NCLN, MPST, LDHD, FOXQ1, GARIN1A, STARD10, PCBD1, MOGAT1, KIFC2, MGST1,
PRDX6, TRIM8, FOXA2, RAB17, RTKN, SDF4, GUCA2B, HKDC1, KYAT1, TSR3, VPS4A, TYMP, HOGA1, ZNF703, SHARPIN, CPLX1, GNPTG, DVL1, ZNF511-PRAP1, SPR, FIZ1, CYP21A2, ISOC2, RP11-350E12.4, STX1B,
METRN, ITIH3, PXMP2, C8G, APOB, MASP2, PC, TMEM150A, RP11-959F10.6, CPS1, LCN12, DOHH, SELENOO, CPN2, CBX8, CREB3L3, APOC4-APOC2, HNF1A, EFNA2, FAM234A, RIPPLY1, NR1H4, KIFC3, CRCP, MATCAP1,
ACMSD, SOX12, RP11-5A19.5, VARS1, LCAT, BCL3, SHFL, EPS8L2, SLC25A15, MRPL4, ZNF444, AMDHD1, VWA1, PAH, SLC13A3, CYP4F12, CHI3L1, C4BPB, OAT, SS18L1, DUSP9, SLC2A9, VTN, GJB1, TAT,
XXBAC-B444P24.10, RP11-736N17.9, USP35, BX842568.1, PNKD, SLC5A6, C4B, H6PD, ENTR1, PPP1R16A, ADAT3, TOLLIP, PLA2G2A, MAT1A, PAK4, ESRRA, AC005077.14, HSD17B3, DHODH, ALDH8A1, HPD, TMEM176A, SLC67A1, KAAG1, AGPAT2,
IGFBP4, SLC7A2, STX10, SLC43A1, VPS9D1, CHST8, LTBR, PGAP6, BSG, TMEM129, PTDSS2, MOGS, ORM2, CA5A, MGAT4B, NAGLU, CPLX2, LRG1, ZNF837, C11orf24, PRAP1, ARHGAP39, FBXO17, CPN1, BAAT

Transcription factor: ZNF579 (zinc finger protein 579)
